PEA1
Homo sapiens, Harmonizome dataset DepMap CRISPR Gene Dependency

High-Grade Serous Ovarian Cancer cell line (Cancer Dependency Map)

Link: https://depmap.org/portal/cell_line/ACH-001628
Set type: cell line
Association: gene-cell line associations by sensitivity of cell line to gene knockdown
Measurement: relative cell proliferation

Genes (855):
LIMK2, CDH6, LRRC61, PDE6D, TRAPPC10, PTX3, KLC4, CALML5, ENPEP, LCP2, MRNIP, CALCR, PABPC1L, SLC6A3, ABR, NPY5R, TNS1, FAM135B, SLC45A1, BEGAIN, CYP4Z1, RGS3, TAS2R4, AVP, ZNF775,
DDX25, HIF3A, SERPINB13, TG, TRAM1L1, HUS1B, ZMYND12, DBNL, GADD45A, SMYD4, SPATA16, HGH1, ESYT3, ZNF777, DLGAP3, GRM4, CCNDBP1, TMEM63B, GATD3, CTNS, KCNJ13, MIER1, WNT8A, PPP1R13L, NRP2,
ANXA1, ATG2B, KIAA0319, CD3E, ZFHX4, PRX, PLAC8L1, OLFM3, BAAT, CCL28, SLC5A9, DNAH3, RTN2, ZDHHC3, PCDHA6, TAPBPL, TUBB6, RGS7BP, MSRA, SLC11A1, SRSF12, HOGA1, AMDHD1, TEX38, TPSD1,
PRUNE2, KLK13, CPT1B, LGALS4, RNF130, IFT56, LPP, FA2H, SPNS2, FNBP1L, CA1, LRFN1, POU3F1, FAM180A, FOXL2, KCNQ3, XAF1, SAPCD1, TTC39C, OSBPL6, CTSA, TMOD4, ZNF337, SLC39A14, CTTNBP2NL,
GPAA1, SYNGR2, TRIB1, DAO, LOXL2, TRAPPC9, SCARA3, OAS3, LOX, GJB5, BTBD6, GLB1L, GGT6, MAP10, SPMIP3, SLC6A11, ABLIM2, SORBS1, ADCY8, HDAC11, ZC3HAV1, RHBDL3, IL34, C11orf71, RNF34,
PTTG1IP, OR56B4, MYLK4, EFNB3, SLC45A4, GPR132, NUTM2F, RBPJL, CFHR1, RAB3IP, CPNE5, CRYBA4, TCHHL1, ANKFY1, IP6K3, DTD1, WIPF2, SFXN3, PPP1R9A, DRD3, TLR5, SACK1A, RAB21, MAST3, MMD2,
VPS35L, GFRA2, ELFN2, CXXC5, PYROXD2, CARD10, PRDM7, TEP1, MTSS1, DENND3, RAB22A, SRRM5, SLC26A7, PRKCQ, DYNLT4, CSHL1, AFMID, CRYAA, GJD2, TMEM47, VMO1, CMKLR1, RIN3, IL32, TRMO,
CDC34, SPATA3, POMT2, RAD54L, GRB14, TMEM132D, SAC3D1, KLF6, PRKCI, BIRC7, GRINA, WNT11, NUDT3, KLRC4, SLC10A2, GIPR, FLNA, TCEANC, MINK1, ITGB3, DENND2C, CYP1A2, ATP8A2, SLC43A2, POMT1,
USP33, OR1L3, CEMIP, TESC, ZSCAN32, AIF1L, MAST2, NAAA, METTL2B, SLC27A4, OSCP1, FAM47B, SHD, CACNG6, EEF1D, SRPK3, TCFL5, CLDN1, TMC4, OR2W3, MTHFD2L, BORCS7, DKK3, ADAM7, GGT5,
GRK6, FJX1, RAB11FIP2, ARNT, PBX4, MAPRE2, GSDMC, A4GALT, FAM131B, CTNND1, TSLP, ZNF425, INKA2, PI16, IRGC, ATP2B4, OGFOD1, WSCD2, RTL1, TM2D1, PDLIM1, GPR37L1, KCNV1, CDH2, PAX8,
SPMIP8, NECAB2, SMPDL3A, SIKE1, SLC44A3, UACA, RAI14, FABP1, KCNIP1, RGS14, RAB24, TRIM15, DNAH1, HCAR1, SCAND3, AHR, MS4A4A, TSBP1, KCTD4, ADAMTS9, SIMC1, CFAP57, CACNA1B, SLC9A8, SLFNL1,
ST3GAL1, KCNA4, CYP2A13, MRTFA, CRP, PELI1, PRG2, TAS2R38, SEMA3C, CRYGB, GAB3, LAMP5, ZNF696, VSTM1, FAM124B, KCNS1, GRIN2C, SPMIP6, GABRR1, HLA-F, RNFT2, HSPA4L, ZNF214, MTTP, BAIAP3,
PDZD7, H2BC1, WDR93, B3GAT1, TCHH, FAT4, RNF220, RITA1, MT1H, SCML4, STARD3, SERPINE3, PARD3, WFDC8, PCDHB15, CPA1, KY, NFKBIL1, PTPRF, TEKT1, PRAMEF14, MCIDAS, BHLHA9, PRR4, MYL1,
ATAD2, LBP, CES5A, TBKBP1, SHROOM3, TIPE2, PCSK9, CHEK2, GABRP, ZNF746, SLC4A11, TSPAN15, BMP1, AKNA, AGO1, WHAMM, TRPM8, MOB3C, RCN3, SCNN1D, SLC25A10, CCDC136, SUSD4, PFKFB2, LNPK,
EDIL3, CABYR, PPL, ZNF367, OR2J2, TAAR8, CPS1, NOCT, CGREF1, KCNAB1, TAP2, CCDC81, SEMA3E, TDRD1, OR51F2, JAG2, GNA13, IQCK, HSPA1L, MPV17, SOX8, FAM220A, ZNF17, RAB4B, U2AF1L4,
CLEC4F, TECPR1, MAFA, NDFIP1, ANXA13, MYH1, NES, TECPR2, FBXO22, GJB4, KANK4, TMEM116, PSAPL1, AGO3, KDM7A, C17orf107, MOK, ACTRT3, PTGER1, SLC2A14, BRK1, GALNT7, COL3A1, HTR1B, SEPTIN12,
NRG2, COL4A1, OR14A16, ADGRA3, CDYL2, TEKT2, UBN2, UBE4A, CLEC4G, ALG6, TP53BP2, SIRT7, BTNL9, OR1A2, ERMAP, TEKT5, PACSIN2, KDM1B, PARD6B, SLX4IP, METTL21C, EXO5, KLHDC8A, STK36, COLEC12,
GPR31, ABCA8, MYCL, RIC8A, COL11A1, TMEM35A, FRMPD1, ZNF836, PGAP1, FSCN1, GSAP, ADPRH, TRPA1, WASHC3, AFDN, ZDHHC11, MYBPHL, TRPV4, RILPL1, SH3YL1, LZTS2, ABCA4, CDH17, IL1RN, GP1BB,
ZNF687, MGARP, GPR151, HSF5, PFN4, ODAPH, NLRC5, TSPAN2, CCK, RIMBP2, DIRAS2, AQP10, CALHM1, RNF10, EIF2D, SLC35A2, PBDC1, ACTR1B, SLC1A6, CRK, ZNRF3, B4GALT5, HNF1B, RNF139, DMP1,
CTNNA1, CCDC182, ARHGEF12, PACS1, PLAAT4, GARIN1A, RSRP1, C9orf152, GMFG, RAB29, GPR137C, CCDC124, ALKBH7, ZMAT1, C15orf61, KNDC1, PIK3R2, AP3B1, ZCCHC13, RABGAP1, MMP8, RASGRP4, BAG3, HSPA6, SUMF1,
TBC1D21, TMCC2, SFRP1, SAMD13, FHL5, A2ML1, SLC49A4, ANP32E, EVA1B, ST8SIA5, EPM2A, PABPN1L, ENTPD2, ZDHHC8, SLC6A15, DGCR6, TGFA, DUSP14, HDHD5, INO80E, SNAP29, EPHB2, GOLGA8M, OLFML3, OR8U1,
PPP1R35, IGFLR1, CLDN6, OGFR, CHRAC1, ZNF205, CYP21A2, ZDHHC14, ANXA6, S100P, STX2, ENOPH1, NAGPA, HIPK3, INAVA, ELOVL1, ZNF496, NT5DC2, EEA1, ZNF560, KRTAP13-4, CCR4, THUMPD3, PRR5L, KIF19,
MUC4, CPA3, CDNF, ZC3H3, CACNG3, RGS10, BTN2A2, ZSCAN18, C6orf132, TRHDE, UGT2B11, OR1E1, NME1, ATG2A, KCNK1, C4orf17, AGXT, TFF2, KLHL12, DPM2, BCL2A1, SLC26A9, RHOV, C1orf122, KLF7,
PRSS38, NKX2-2, GGCX, TMEM216, SOCS3, C1orf185, CES4A, DLX2, CLDN19, NAA80, MOSPD3, HPCAL4, MICU2, AMIGO3, F11R, SKOR1, P2RX7, TUBB1, OR8B4, PTPRB, HTR1F, MICOS13, TMEM94, ADH7, FBXW8,
UBE3D, STXBP5L, HEPHL1, KCNA10, GSG1, SSTR3, DNAJB4, SSX7, DCLK3, RESF1, LY6G5C, FIBCD1, FREM3, IGDCC3, C16orf95, SRRD, DNAH10, XK, ZNF705G, TWIST2, JOSD1, ITGB7, CNNM3, NICOL1, GABARAP,
LGALS14, MBTD1, CYP2S1, AOPEP, MX2, IL17RC, PDF, ADK, CC2D1B, OTOF, RAG2, ELK3, HACE1, MPP2, CTNND2, PTP4A3, ABITRAM, PCDHA11, ANKRD44, HPD, SPR, DHRS12, KLRG2, SOCS7, PCDHGB2,
LCT, RASSF6, RGS9BP, PXK, GJC3, FRMD7, ZNF658, ZDHHC1, DPF1, AANAT, SPEF1, OR1G1, TOMM40L, OSBP2, CASQ2, WDR13, MAP1A, ACD, PHYKPL, WNT9A, IL15RA, PRXL2A, TIGAR, ADCY1, KCTD16,
VWA5B2, NEK10, TRIM65, MX1, GBA1, CIRBP, LCAT, DOK6, ELMO2, TMOD1, TMEM240, FRMD3, ZFP69, RNASEH2A, MOB3A, TRIM43, ZNF439, APOBEC3H, MAS1, ASPSCR1, CLUL1, ZNF783, TEAD4, CNIH3, HMBOX1,
PCDHB8, RAB32, PLA1A, CIMAP1D, ANO2, LURAP1, PROM1, AQP11, MAP3K21, D2HGDH, NAV1, TMBIM1, MPHOSPH9, SERPINA7, HECTD3, WTIP, NAP1L3, DLG5, C1orf94, EMILIN3, RAPGEF1, HAPLN4, TNPO2, GLYR1, ASCL5,
PGBDF, GCHFR, ENTPD3, CAND2, ZFP36L1, PLD1, BACH2, LIN7B, GNPTG, CFAP61, PPP1R14D, FGD1, AKR7A3, GPBP1L1, HOATZ, PHYH, RHOBTB2, TP53BP1, MSRB1, EEF1AKMT1, CCDC8, P2RX4, LY6K, OVGP1, GRIK5,
MIP, DNAAF9, RHOD, PDE1C, MYO1F, BCL9L, ARSI, DEPDC1B, STT3B, RRAS2, BBS4, CETP, CORO1A, CEACAM1, BARX1, CDKN2AIP, ABLIM1, LOXL1, DAAM2, PRRC2C, ASB8, ETFB, RNF43, SYPL2, TRAT1,
FAM120A, PEX11G, NCCRP1, SIDT2, PIWIL3, STING1, SHARPIN, MINAR1, B3GAT3, NPFFR2, CCDC102B, OSBPL10, EIF4E2, ATP8B4, TMPRSS3, COL27A1, ACADS, ADRA1B, ABCB10, APOBEC3A, GBP1, GOLGA2, GPR20, PPP1R26, MYF6,
GGA3, ARHGAP44, AGO2, STK11, TREX2, NYX, ERBIN, AMN, EAF2, PSORS1C1, ZNF112, ACTL10, CST4, DPM1, GRIN3A, FKBP4, TEX11, TRPV5, ZNFX1, RAG1, NTAN1, ZNF804B, IL17RB, PIGT, HOXB1,
REPS1, SIGLEC15, MTRR, GPR149, TPM4, SCARF1, RDH10, GDF6, TSTD2, SNN, ZNF227, PLEKHB1, TFAP2E, ICOSLG, ARHGEF5, RSPH9, HERC3, ATL3, S100A12, ASB1, GLT1D1, DLEC1, CALR3, SLC25A2, LRMDA,
TGM7, SNX12, PMAIP1, HECTD1, TAS2R3
